Organism: Mus musculus
Source: Enrichr library MGI Mammalian Phenotype 2017
Set type: genes associated with a phenotype

Genes (24):
Cd276, Kitl, Kit, GGTA1P, Cd200r1, Mir301, Tlr5, Tcra, Il2, Il2rb, Rag2, INS, Pdcd1, Cx3cr1, Cd40, Ifng, Il13, Tcf12, Tnf, Prkdc, Zbtb7a, HLA-DQB1, Prkcd, Cd8a

Gene list: MP:0005671 abnormal response to transplant
